Organism: Homo sapiens
Source: ChEA3, GTEx co-expression library
Content: the 300 genes whose expression follows the factor's most closely across GTEx samples

Co-expressed genes (300):
SLC25A29, SLC26A4, COL23A1, LCN12, PAX8, CRYGN, C16orf89, HIRA, TSHR, LINC01571, TG, SLC5A8, TMEM267, INPP5J, IYD, HHEX, KLHL14, GRK1, SLC26A7, SUCNR1, BTBD7, AKT2, NKX2-1-AS1, RGL3, LINC01789,
AFF1, ZNF148, FNDC1, FOXE1, EPOR, KCNJ16, RMST, RIOX2, LINC01508, HOOK3, ZNF804B, PBX4, PLVAP, MIR3907, SETD2, TPO, MSANTD2, LINC02036, PDE8B, WDR72, ZNF114, LINC00896, PLEKHG4B, SLC12A8, PRTG,
GOLGA8M, DIO2, NKX2-1, CLN5, SMAD9, SHISA2, PPP6R3, PLA2R1, UST, LIPG, SALL4, SLC4A5, DEK, LINC01886, ENTREP1, SNX1, ZBTB2, LIPI, XPA, CRABP1, LSM14A, IFT25, SDC2, WWTR1-AS1, TCERG1L,
CREB3L2, RAG2, LRRC75B, SYNCRIP, SCUBE3, PUM2, FUBP3, LNCNEF, PGF, ID4, CPQ, MPPED2, IRS1, CHD4, ZNF486, BMP8A, LINC01444, ZFP62, ITSN2, PKHD1L1, ARHGAP6, DNAAF4, DUOX2, SMAD2, SFTA3,
GPR107, TMED4, CTSB, DIO1, TXNL1, LUC7L2, SMAD4, ZZZ3, AFAP1L2, DDX31, DCAF17, TPMT, ZBED2, ZNF639, GPR21, FAM167A, GOLGA8Q, DGKI, TGFBRAP1, NPNT, MBIP, VEZT, SEPHS1, MRPS6, TBL1XR1,
GOLGA8B, BMPR1A, ZNF585B, EIF4G2, CRYBG3, TMEM184C, TCTN3, MLH3, LINC01834, PRKCI, STAU1, PLEKHH1, BEND7, CAAP1, PAPOLG, TBL1Y, APLP2, PLPP3, MROH1, ZNF551, IL15, EFCAB13, LRIG3, ZMYND11, AMELY,
TFF3, PLA2G6, LRP2, VEGFA, METTL16, CRK, SON, FLT4, ITGB3, TMEM64, TMEM147-AS1, DHX29, NCOR1, FSCN2, TCERG1L-AS1, ZNF740, SLTM, CTBP2, ZBTB4, ATL2, RBBP9, TMEM50B, MHENCR, APTR, ZNF737,
ZNF154, POLI, TRMT61A, ICE1, RAB11B, RBM41, PURB, WDR86, THOC2, KMT5B, TMEM245, UBTF, GLCCI1, LY6S-AS1, EIF2B2, ZNF90, TLE6, ZNF354C, CROT, TMEM243, ZFHX3, PTPN9, SEMA3D, NUPR1, ARID1B,
CITED2, PRKX, TASOR2, ADCY9, MTERF4, SDCCAG8, BCAM, ZNF790-AS1, KATNIP, USP34, SNTB2, ANKRD49, GLIS3, PURA, CAPN7, GABPA, GOLGA8A, RBM19, BAZ1B, LINC01315, ITGA9, PBRM1, ST6GAL2, OR11L1, TNRC18,
ZNF45, CGGBP1, ZNF268, DCTD, SNX5, FRAS1, CWC22, VEZF1, FHDC1, ADM2, USP40, ATOH8, EPHA3, SENP6, ATN1, EBF4, CDK13, RECQL5, IFT140, LPCAT2, SACM1L, CREBBP, NFAT5, C5orf24, MUC15,
ACVR1, PATZ1, DCAF4, ABCC1, LARP1, ZNF197, SREK1, FZD1, RCBTB1, CYBRD1, FGFRL1, CDC50B, TRMT9B, JMY, DEFB131A, KATNAL2, CCDC9B, PDS5A, WBP1L, INPPL1, PHF20L1, TOB2, CANX, TNPO1, SIN3A,
ASH1L, CDR2, RAG1, ZNF322, BDP1, CSGALNACT1, ZMIZ1, PPIG, TGOLN2, ZNF507, MLXIP, CTDSP2, MAT2A, KMT5A, SLC20A2, ZNF626, ANKRD27, TCF7L1, PLXNB1, RBM39, LINC01806, KRT7-AS, HEXIM1, THUMPD1, FBN3

Transcription factor: YY1 (YY1 transcription factor)
